Peptide hormone biosynthesis
Rattus norvegicus, Reactome, Enrichment Map gene sets

Identifier: 10185221
Note: members projected from human orthologs

Genes (11):
Cga, Fshb, Inha, Inhba, Inhbb, Inhbc, Inhbe, Lhb, Pcsk1, Pomc, Tshb
